# autosomal dominant cutis laxa 1

Organism: Rattus norvegicus
Source: Alliance of Genome Resources disease annotations
Evidence codes: IEA electronic annotation

An autosomal dominant cutis laxa that has material basis in heterozygous mutations in the ELN gene on chromosome 7q11.

Associated genes (1):
- Eln (elastin): implicated via orthology, IEA based on ELN (Hsa)

Identifier: DOID:0070130
Synonyms: ADCL1
Parent terms: is a autosomal dominant cutis laxa
